Gene set: BUD20
Organism: Saccharomyces cerevisiae
Source: YeastEnrichr library PPI Hubs BioGRID 2018
Set type: interaction partners of the named gene

Genes (87):
ADH2 AFG2 AIM21 ALB1 ARX1 BLM10 BUD20 CIC1 COF1 CPR1 DHH1 EHD3 FYV4 GIS2 GPI15 HHF1 HMO1 HTA1 HTB1 HTB2 HYP2 IPI1 IPI3 KAP123 LHP1
LSG1 LSM2 MAM33 MDH1 MEX67 MGM101 MMS22 MNP1 MRPS16 MRT4 MTR2 NAB2 NMD3 NOG1 NOG2 NOP12 NOP13 NOP15 NOP53 NOP7 NSA1 NSA2 NUG1 NUP1 NUP100
NUP116 NUP42 OYE2 PAB1 PRP43 PUF6 PWP1 REA1 RIX1 RLP24 RLP7 RPC82 RPF2 RPL11B RPL13B RPL16A RPL21A RPL25 RPL27A RPL28 RPL2A RPL3 RPL30 RPL31A RPL38
RPL5 RPL7A RPL7B RPL8A RSA4 RSM24 RSM25 SDA1 TEF4 TIF6 UTP20 YBL044W
